Organism: Homo sapiens
Source: Harmonizome dataset GAD Gene-Disease Associations
Set type: disease
Association: gene-disease associations curated from genetic association studies
Measurement: genetic association by data aggregation from genome-wide association and other genetic association studies

Genes (2):
FCGR2A IL13

Set: onchocerciasis
A filariasis that involves parasitic infection caused by the nematode Onchocerca volvulus, which is transmitted to humans through the bite of a blackfly of the genus Simulium. The worms spread throughout the body and, when they die, cause intense itching and a strong immune system response that can destroy nearby tissue. The symptoms include pruritus, dermatitis, blindness, onchocercomata (subcutaneous nodules), and lymphadenopathy. (Human Disease Ontology, DOID_11678)
